Organism: Mus musculus
Source: Gene Ontology annotations
Aspect: biological process
Evidence codes: IDA direct assay; ISO sequence orthology

Genes annotated directly (2):
- Apoe (apolipoprotein E): involved in, ISO
- Lrp4 (low density lipoprotein receptor-related protein 4): involved in, IDA (part of neuromuscular junction development) PMID:22854782

GO term: positive regulation of presynaptic membrane organization
Any process that activates or increases the frequency, rate or extent of presynaptic membrane organization.
Identifier: GO:1901631
Synonyms: positive regulation of pre-synaptic membrane organization; positive regulation of presynaptic membrane organisation; up regulation of presynaptic membrane organisation; up regulation of presynaptic membrane organization; up-regulation of presynaptic membrane organisation; up-regulation of presynaptic membrane organization
Parent terms: is a positive regulation of cellular component organization; is a regulation of presynaptic membrane organization
Regulates: positively regulates presynaptic membrane organization
